# negative regulation of fibrinolysis (GO:0051918)

Organism: Homo sapiens
Source: miEAA, GO Annotations indirect mature

microRNAs (239):
hsa-let-7a-5p, hsa-let-7b-5p, hsa-let-7c-5p, hsa-let-7d-5p, hsa-let-7e-5p, hsa-let-7f-5p, hsa-let-7g-5p, hsa-let-7i-5p, hsa-miR-1-3p, hsa-miR-103a-2-5p, hsa-miR-106a-5p, hsa-miR-106b-5p, hsa-miR-10a-5p, hsa-miR-1205, hsa-miR-1206, hsa-miR-1207-5p, hsa-miR-122-5p, hsa-miR-1224-3p, hsa-miR-124-3p, hsa-miR-1252-3p, hsa-miR-125a-3p, hsa-miR-1260a, hsa-miR-1260b, hsa-miR-1306-5p, hsa-miR-132-3p,
hsa-miR-1321, hsa-miR-1343-3p, hsa-miR-138-5p, hsa-miR-143-3p, hsa-miR-143-5p, hsa-miR-145-5p, hsa-miR-148a-3p, hsa-miR-149-5p, hsa-miR-150-5p, hsa-miR-155-5p, hsa-miR-16-5p, hsa-miR-17-5p, hsa-miR-182-5p, hsa-miR-1827, hsa-miR-186-3p, hsa-miR-190a-3p, hsa-miR-1910-3p, hsa-miR-192-5p, hsa-miR-193a-3p, hsa-miR-193b-3p, hsa-miR-1976, hsa-miR-198, hsa-miR-19a-3p, hsa-miR-19b-3p, hsa-miR-202-3p,
hsa-miR-204-5p, hsa-miR-20a-5p, hsa-miR-20b-5p, hsa-miR-21-5p, hsa-miR-211-3p, hsa-miR-211-5p, hsa-miR-2115-5p, hsa-miR-215-5p, hsa-miR-224-5p, hsa-miR-23a-3p, hsa-miR-23b-3p, hsa-miR-2467-3p, hsa-miR-25-5p, hsa-miR-26b-5p, hsa-miR-27b-3p, hsa-miR-297, hsa-miR-301a-3p, hsa-miR-302a-3p, hsa-miR-302b-3p, hsa-miR-302c-3p, hsa-miR-302d-3p, hsa-miR-302e, hsa-miR-3065-5p, hsa-miR-30a-3p, hsa-miR-30a-5p,
hsa-miR-30b-5p, hsa-miR-30c-5p, hsa-miR-30d-5p, hsa-miR-30e-5p, hsa-miR-3121-3p, hsa-miR-3127-5p, hsa-miR-3135b, hsa-miR-3145-5p, hsa-miR-3149, hsa-miR-3163, hsa-miR-3191-5p, hsa-miR-320c, hsa-miR-335-5p, hsa-miR-34b-3p, hsa-miR-3529-3p, hsa-miR-3609, hsa-miR-3612, hsa-miR-3614-5p, hsa-miR-3652, hsa-miR-3655, hsa-miR-3665, hsa-miR-372-3p, hsa-miR-373-3p, hsa-miR-377-5p, hsa-miR-378a-5p,
hsa-miR-378g, hsa-miR-379-3p, hsa-miR-380-3p, hsa-miR-3929, hsa-miR-3934-5p, hsa-miR-3977, hsa-miR-410-3p, hsa-miR-411-3p, hsa-miR-423-3p, hsa-miR-4257, hsa-miR-4270, hsa-miR-4276, hsa-miR-4279, hsa-miR-4287, hsa-miR-4302, hsa-miR-4418, hsa-miR-4430, hsa-miR-4436b-3p, hsa-miR-4437, hsa-miR-4441, hsa-miR-4450, hsa-miR-4458, hsa-miR-4478, hsa-miR-4495, hsa-miR-4500,
hsa-miR-4524b-3p, hsa-miR-4528, hsa-miR-4537, hsa-miR-455-3p, hsa-miR-4632-5p, hsa-miR-4637, hsa-miR-4649-3p, hsa-miR-4655-5p, hsa-miR-4668-5p, hsa-miR-4674, hsa-miR-4685-3p, hsa-miR-4687-5p, hsa-miR-4722-5p, hsa-miR-4727-5p, hsa-miR-4739, hsa-miR-4740-3p, hsa-miR-4756-5p, hsa-miR-4763-3p, hsa-miR-4768-3p, hsa-miR-4768-5p, hsa-miR-4797-5p, hsa-miR-485-5p, hsa-miR-486-5p, hsa-miR-487b-3p, hsa-miR-491-5p,
hsa-miR-5001-3p, hsa-miR-5003-5p, hsa-miR-504-3p, hsa-miR-509-3-5p, hsa-miR-509-5p, hsa-miR-512-3p, hsa-miR-519d-3p, hsa-miR-519d-5p, hsa-miR-520a-3p, hsa-miR-520b-3p, hsa-miR-520c-3p, hsa-miR-520d-3p, hsa-miR-520e-3p, hsa-miR-520g-3p, hsa-miR-520h, hsa-miR-526b-3p, hsa-miR-532-3p, hsa-miR-548c-3p, hsa-miR-567, hsa-miR-5680, hsa-miR-5698, hsa-miR-578, hsa-miR-6086, hsa-miR-6132, hsa-miR-640,
hsa-miR-648, hsa-miR-6499-3p, hsa-miR-650, hsa-miR-6500-3p, hsa-miR-6511a-5p, hsa-miR-6516-5p, hsa-miR-657, hsa-miR-660-3p, hsa-miR-662, hsa-miR-665, hsa-miR-6733-3p, hsa-miR-6735-5p, hsa-miR-6738-3p, hsa-miR-6742-3p, hsa-miR-6746-5p, hsa-miR-6747-3p, hsa-miR-6749-3p, hsa-miR-675-3p, hsa-miR-6754-5p, hsa-miR-6756-5p, hsa-miR-6766-5p, hsa-miR-6771-5p, hsa-miR-6777-5p, hsa-miR-6778-3p, hsa-miR-6783-3p,
hsa-miR-6790-3p, hsa-miR-6791-3p, hsa-miR-6808-5p, hsa-miR-6809-3p, hsa-miR-6812-3p, hsa-miR-6818-3p, hsa-miR-6821-3p, hsa-miR-6825-5p, hsa-miR-6829-3p, hsa-miR-6832-3p, hsa-miR-6833-3p, hsa-miR-6836-3p, hsa-miR-6836-5p, hsa-miR-6852-5p, hsa-miR-6857-5p, hsa-miR-6879-5p, hsa-miR-6882-5p, hsa-miR-6884-5p, hsa-miR-6887-3p, hsa-miR-6889-5p, hsa-miR-6892-3p, hsa-miR-6893-5p, hsa-miR-7-1-3p, hsa-miR-7-2-3p, hsa-miR-7160-5p,
hsa-miR-764, hsa-miR-766-5p, hsa-miR-7843-5p, hsa-miR-8084, hsa-miR-9-5p, hsa-miR-92a-2-5p, hsa-miR-92a-3p, hsa-miR-92b-3p, hsa-miR-93-3p, hsa-miR-93-5p, hsa-miR-939-3p, hsa-miR-940, hsa-miR-98-5p, hsa-miR-99a-5p
